ventral aorta development (GO:0035908)
Danio rerio, FishEnrichr library GO Biological Process GeneRIF Predicted zscore

Set type: genes predicted for the term from their co-expression with genes already linked to it

Genes (80):
- apela (apelin receptor early endogenous ligand)
- arf1 (ARF GTPase 1)
- arf5 (ADP-ribosylation factor 5)
- atoh8 (atonal bHLH transcription factor 8)
- bmp2b (bone morphogenetic protein 2b)
- boc (BOC cell adhesion associated, oncogene regulated)
- ccnd1 (cyclin D1)
- cdk1 (cyclin dependent kinase 1)
- cdk2 (cyclin dependent kinase 2)
- cdx4 (caudal type homeobox 4)
- cenpw (centromere protein W)
- cyp26b1 (cytochrome P450 family 26 subfamily B member 1)
- ddx39ab (DExD-box helicase 39Ab)
- dhfr (dihydrofolate reductase)
- dkc1 (dyskerin pseudouridine synthase 1)
- dld (deltaD)
- dpy30 (dpy-30 histone methyltransferase complex regulatory subunit)
- dvl2 (dishevelled segment polarity protein 2)
- efnb2b (ephrin B2b)
- egr2b (early growth response 2b)
- eif4ebp3l (eukaryotic translation initiation factor 4E binding protein 3, like)
- elavl1a (ELAV like RNA binding protein 1a)
- etv4 (ETS variant transcription factor 4)
- ezh2 (enhancer of zeste 2 polycomb repressive complex 2 subunit)
- fam53b (family with sequence similarity 53 member B)
- fbl (fibrillarin rRNA 2'-O-methyltransferase)
- fgf3 (fibroblast growth factor 3)
- foxi1 (forkhead box i1)
- fzd7a (frizzled class receptor 7a)
- gar1 (GAR1 ribonucleoprotein)
- gpc4 (glypican 4)
- gspt1l (G1 to S phase transition 1, like)
- hdac1 (histone deacetylase 1)
- her1 (hairy-related 1)
- her7 (hairy and enhancer of split related-7)
- her8a (hairy-related 8a)
- hes3 (hes family bHLH transcription factor 3)
- hes6 (hes family bHLH transcription factor 6)
- id1 (inhibitor of DNA binding 1, HLH protein)
- ifi30a (IFI30 lysosomal thiol reductase a)
- jdp2b (Jun dimerization protein 2b)
- jun (Jun proto-oncogene, AP-1 transcription factor subunit)
- kri1 (KRI1 homolog)
- lbr (lamin B receptor)
- msna (moesin a)
- mych (myelocytomatosis oncogene homolog)
- naa10 (N-alpha-acetyltransferase 10, NatA catalytic subuni)
- ncaph (non-SMC condensin I complex, subunit H)
- nog1 (noggin 1)
- nolc1 (nucleolar and coiled-body phosphoprotein 1)
- nop10 (NOP10 ribonucleoprotein homolog (yeast))
- nucleolin (nucleolin multifunctional protein)
- pcna (proliferating cell nuclear antigen)
- pes1 (pescadillo ribosomal biogenesis factor 1)
- plod1a (procollagen-lysine, 2-oxoglutarate 5-dioxygenase 1a)
- plrg1 (pleiotropic regulator 1)
- polr1d (RNA polymerase I and III subunit D)
- prim1 (DNA primase subunit 1)
- ptbp1a (polypyrimidine tract binding protein 1a)
- rac1a (Rac family small GTPase 1a)
- rap1aa (RAP1A, member of RAS oncogene family a)
- rasl11b (RAS-like, family 11, member B)
- ror2 (receptor tyrosine kinase-like orphan receptor 2)
- selenoh (selenoprotein H)
- slc43a1a (solute carrier family 43 member 1a)
- smo (smoothened, frizzled class receptor)
- snai1a (snail family zinc finger 1a)
- snu13b (SNU13 homolog, small nuclear ribonucleoprotein b (U4/U6.U5))
- snx5 (sorting nexin 5)
- sox19a (SRY-box transcription factor 19a)
- sox2 (SRY-box transcription factor 2)
- spry4 (sprouty homolog 4 (Drosophila))
- ssrp1a (structure specific recognition protein 1a)
- tbx16 (T-box transcription factor 16)
- tbxta (T-box transcription factor Ta)
- tp53 (tumor protein p53)
- wls (Wnt ligand secretion mediator)
- wnt5b (wingless-type MMTV integration site family, member 5b)
- yap1 (Yes1 associated transcriptional regulator)
- ybx1 (Y box binding protein 1)
